Disease: hypohidrotic ectodermal dysplasia
Species: Mus musculus
Database: Rat Genome Database disease ontology annotations
Description: An ectodermal dysplasia that is characterized by malformation of ectodermal (skin, hair, teeth and sweat glands) structures including hypotrichosis (sparseness of scalp and body hair), hypohidrosis (reduced ability to sweat), and hypodontia (congenital absence of teeth).
Identifier: DOID:14793
Parent terms: is a hypohidrosis; is a anodontia; is a ectodermal dysplasia; is a hypotrichosis
Child terms with annotated genes: ectodermal dysplasia and immune deficiency (2); ectodermal dysplasia 15 (1); ectodermal dysplasia 12 (1); ectodermal dysplasia 11A (1); ectodermal dysplasia 11B (1); ectodermal dysplasia 10A (2); ectodermal dysplasia 1 (2); ectodermal dysplasia 10B (2); Ectodermal dysplasia 17 with or without limb malformations (1)
Evidence codes: IAGP association of genotype and phenotype; IMP mutant phenotype; ISO sequence orthology

Genes annotated directly (4):
- Edaradd (EDAR associated via death domain): ISO from ClinVar PMID:20222921; ISO PMID:22013926
- Eda (ectodysplasin-A): IAGP from MouseDO; IMP PMID:31028034; ISO from ClinVar PMID:10951256
- Traf6 (TNF receptor-associated factor 6): IAGP from MouseDO
- Edar (ectodysplasin-A receptor): IAGP from MouseDO

Further genes annotated to more specific terms (6):
Cst6, Ikbkg, Kdf1, Lef1, Mvk, Nfkbia
